Organism: Homo sapiens
Source: ChEA3, Enrichr query co-occurrence library
Content: the 300 genes that most often appear with the factor in gene lists submitted for enrichment analysis

Co-occurring genes (297):
EGR1, PXDN, ARID5B, LRIG1, NCOA3, NREP, PBX1, PIK3R1, NFIA, DDIT4, ABCA1, SEMA6A, SOX4, SGK1, CADM1, EFNA5, ZFHX3, DUSP6, VCAN, IGFBP5, NFIB, TP53INP1, FOS, SESN3, IRS2,
TRIB2, CHD6, HHAT, ZFP36L1, KLF6, ARHGAP42, TXNIP, CITED2, FGFR1, ZNF462, RHOB, DLEC1, TNS3, PLXNA2, SMIM29, SORBS2, HDAC9, ADGRL2, AURKB, BMF, SATB1, NEDD4L, AUTS2, TRPS1, SOX9,
MEF2C, PTP4A3, SORL1, ID2, SERPINB8, DUSP10, KLF9, MAP1B, SETBP1, BHLHE40, NEDD9, AHNAK, JAG1, HOOK2, ABLIM1, ALCAM, ARL4C, CDK6, PHLDA1, ETS1, SSBP2, ENC1, SPRY1, BCL6, GATD3,
CCN2, NRP1, NR2F2, EFNB2, GLI3, SVIL, PLPP3, ARRDC3, TNFRSF19, DPYSL3, SEMA3C, SLIT2, XYLT1, SULF2, JUN, ANK3, CTDSP2, TRIM2, TLE4, FOXO1, TRIB1, SIPA1L2, FN1, MAML3, DUSP4,
DUSP12, SEMA3A, KLF4, METAP2, FBXO32, CELSR1, EPHA4, PLK2, THBS1, CCND2, PDE4D, CBLB, NAV2, TCF7L2, VLDLR, PRKCSH, ZBTB20, MN1, ZEB2, ETV1, MYLK, CDH2, ID3, TOX, ROBO1,
MARCKS, TNS1, MLF2, FAT1, LRATD2, DPYSL2, PIGU, CDK14, TMTC2, ZFP36L2, IRS1, TLE1, CREB5, CDKN1A, PCDH7, PDGFC, PSD3, SPRY2, AFF3, MEIS1, ZNF521, CHD7, JARID2, PDE4B, BCL11A,
LPP, SLC8A1, TPM1, ID4, CRIM1, CELF2, IGFBP3, SLC7A11, BACH2, NBEA, PDE5A, NUAK1, TGFBR3, EPAS1, RORA, KCNMA1, RND3, ARHGAP29, PRDM1, CEMIP2, AKAP12, PRICKLE2, CYRIA, FRMD4A, PIK3R3,
CYP1B1, NR4A2, DUSP5, SLC40A1, ADGRL3, PLXNC1, EBF1, ARHGEF3, CDC42EP3, MAN1A1, PAG1, CCN1, HOOK1, ARHGAP24, CADPS2, ATF3, ARRDC4, ADM, ZHX2, ZNF704, RGS2, SLC2A3, IGF1R, EFEMP1, MAFB,
ZMYND8, CNKSR3, DAAM1, GDF15, TNIK, FAT4, MAP2K6, ARID1B, DST, COL5A1, MTSS1, MEIS2, TGFBR2, ITGB8, BASP1, NDRG1, ZFHX4, ADD3, UTRN, KIF26B, DDR2, MTUS1, MAF, RPS6KA2, NAV1,
PRICKLE1, POLR1G, SMAD7, SPTBN1, ATXN1, CCND1, TSC22D1, LTBP1, CXCR4, SERPINE2, ERRFI1, LPAR1, LIMCH1, LRIG3, ATOSA, CPEB4, KLHL24, SLC7A5, DACT1, BTG2, FOXP1, PCDHB16, MCC, PLPPR3, YPEL2,
MAST4, RAI14, ZMIZ1, KLF7, NRCAM, TGFBI, OLFML2A, MATN2, NELL2, GLI2, MACF1, CCNG2, SMAD3, KLF12, MYO10, TRIO, PDPK1, PCDH18, FRY, MAML2, HIVEP2, TEAD1, SLC38A2, PHLDB2, RIN2,
TIMP3, DAPK1, AMOTL2, KIAA1217, EDN1, FYN, FBN1, PRKCE, PMAIP1, SEMA6D, CEBPD, SEMA5A, SYNE1, LCOR, PDE4DIP, FGFR2, PALLD, PTCH1, CALD1, COL1A1, DHRS3, FOXN3

Transcription factor: ZNF608 (zinc finger protein 608)
